TG(22:1(13Z)/24:1(15Z)/22:5(4Z,7Z,10Z,13Z,16Z))
Homo sapiens, Harmonizome dataset HMDB Metabolites of Enzymes

Link: http://www.hmdb.ca/metabolites/HMDB51655
Set type: metabolite
Association: protein-metabolite associations by manual literature curation
Measurement: association by literature curation

Genes (34):
MGLL, APOC3, SLC27A1, MOGAT1, CES1, MOGAT3, DGAT2, PNPLA4, CPT1B, LIPF, APOB, LIPC, PNPLA3, CPT2, LIPA, LPL, PNLIPRP1, DGAT1, APOE, PNLIPRP2, CPT1A, MTTP, CETP, APOA4, MOGAT2,
APOA5, PNLIP, LIPG, APOA1, CD36, PLB1, P4HB, LIPE, CEL
